Organism: Homo sapiens
Source: miEAA, miRTarBase mature

microRNAs (22):
hsa-miR-522-5p, hsa-miR-518d-5p, hsa-miR-518f-5p, hsa-miR-4694-3p, hsa-miR-526a-5p, hsa-miR-8067, hsa-miR-519b-5p, hsa-miR-5703, hsa-miR-523-5p, hsa-miR-6507-3p, hsa-miR-6508-5p, hsa-miR-519c-5p, hsa-miR-4777-5p, hsa-miR-6838-3p, hsa-miR-519a-5p, hsa-miR-518e-5p, hsa-miR-4531, hsa-miR-4516, hsa-miR-520c-5p, hsa-miR-374b-5p, hsa-miR-545-5p, hsa-miR-4434

microRNA set: TAF7
